Gene set: PMC2410087__F1
Species: Homo sapiens
Database: Harmonizome dataset PFOCR Pathway Figure Associations 2023
Description: Example of EGFR-mediated signaling changes, a commonly disrupted pathway in lung cancer (Pathway Figure Optical Character Recognition, )
Study: PMC2410087
Link: https://pfocr.wikipathways.org/figures/PMC2410087__F1.html
Set type: pathway

Genes (26):
CTNND1, JAK2, RAC1, MAPK7, JUN, JAK1, EGF, GRB7, GAB1, JUND, CDC42, GRB10, SHOC2, TNK2, HRAS, FOS, PAF1, ELK1, SHC1, PAK1, STAT3, NRAS, STAT1, PLD1, DNM1,
MAPK3
